Zbtb7b (zinc finger and BTB domain containing 7B)
Mus musculus, RegNetwork

Targets (3):
Plcg2, Tmpo, Ep300
